Disease: Arthrogryposis, Impaired Intellectual Development, and Seizures
Species: Homo sapiens
Database: Rat Genome Database disease ontology annotations
Identifier: DOID:9008858
Synonyms: AMRS; arthrogryposis, mental retardation, and seizures; arthrogryposis syndrome; AUTISM SPECTRUM DISORDER - EPILEPSY - ARTHROGRYPOSIS SYNDROME; SLC35A3-related condition
Parent terms: is a arthrogryposis multiplex congenita; is a intellectual disability; is a epilepsy
Evidence codes: IAGP association of genotype and phenotype

Genes annotated directly (7):
- FLNB (filamin B): IAGP from ClinVar
- GBE1 (1,4-alpha-glucan branching enzyme 1): IAGP from ClinVar PMID:25741868
- MYH3 (myosin heavy chain 3): IAGP from ClinVar PMID:25741868
- NALCN (sodium leak channel, non-selective): IAGP from ClinVar PMID:25741868
- SLC35A3 (solute carrier family 35 member A3): IAGP from ClinVar; IAGP from OMIM; IAGP from ClinVar PMID:16199547; 6 more
- SYNE1 (spectrin repeat containing nuclear envelope protein 1): IAGP from ClinVar; IAGP from ClinVar PMID:25741868
- TTN (titin): IAGP from ClinVar
